Synostotic Posterior Plagiocephaly
Homo sapiens, DisGeNET, curated associations

UMLS: C1833340
Class: Disease or Syndrome

Associated genes (16):
- FGFR2 (fibroblast growth factor receptor 2): score 0.41; CTD; 3 papers
- TWIST1 (twist family bHLH transcription factor 1): score 0.41; CTD; 1 papers
- ERF (ETS2 repressor factor): score 0.40; CTD; 1 papers
- ZIC1 (Zic family zinc finger 1): score 0.40; CTD; 0 papers
- BMP2 (bone morphogenetic protein 2): score 0.30; CTD; 1 papers
- EFNB1 (ephrin B1): score 0.30; CTD; 1 papers
- EZH2 (enhancer of zeste 2 polycomb repressive complex 2 subunit): score 0.30; CTD; 1 papers
- FGFR1 (fibroblast growth factor receptor 1): score 0.30; CTD; 0 papers
- SMAD6 (SMAD family member 6): score 0.30; CTD; 0 papers
- NELL1 (neural EGFL like 1): score 0.30; CTD; 1 papers
- TCF12 (transcription factor 12): score 0.30; CTD; 1 papers
- BBS9 (Bardet-Biedl syndrome 9): score 0.30; CTD; 1 papers
- IFT122 (intraflagellar transport 122): score 0.30; CTD; 1 papers
- WDR35 (WD repeat domain 35): score 0.30; CTD; 1 papers
- ALX4 (ALX homeobox 4): score 0.30; CTD; 0 papers
- FREM1 (FRAS1 related extracellular matrix 1): score 0.30; CTD; 0 papers
